otospondylomegaepiphyseal dysplasia, autosomal dominant
Rattus norvegicus, Alliance of Genome Resources disease annotations

An osteochondrodysplasia that is characterized by by autosomal dominant inheritance of mutations in the COL11A2 gene.

Identifier: DOID:0080677
Synonyms: heterozygous OSMED; heterozygous otospondylomegaepiphyseal dysplasia; OSMEDA; Pierre Robin syndrome with fetal chondrodysplasia; Stickler syndrome nonocular type; Stickler syndrome, type 3
Parent terms: is a autosomal dominant disease; is a Stickler syndrome; is a Weissenbacher-Zweymuller syndrome
Evidence codes: IEA electronic annotation

Associated genes (1):
- Col11a2 (collagen type XI alpha 2 chain): implicated via orthology, IEA based on COL11A2 (Hsa)
